Organism: Schizosaccharomyces pombe
Source: Gene Ontology annotations
Aspect: molecular function
Evidence codes: IEA electronic annotation

Genes annotated directly (1):
- nic1: enables, IEA

GO term: nickel cation transmembrane transporter activity
Enables the transfer of nickel (Ni) cations from one side of a membrane to the other.
Identifier: GO:0015099
Parent terms: is a transition metal ion transmembrane transporter activity
Child terms with annotated genes: high-affinity nickel cation transmembrane transporter activity (1)
